# abnormality of muscle morphology

Organism: Homo sapiens
Source: Harmonizome dataset HPO Gene-Disease Associations
Set type: phenotype
Association: gene-phenotype associations by mapping disease genes to disease phenotypes
Measurement: association by data aggregation

A structural abnormality of a skeletal muscle. (Human Phenotype Ontology, HP_0011805)

Genes (732):
AARS1, ABCA1, ABCC8, ABCC9, ABCD3, ABHD12, ABHD5, ACACA, ACADS, ACADSB, ACADVL, ACTA1, ACTC1, ACTG2, ACTN2, ADAMTSL2, ADK, ADSL, AFG3L2, AGA, AGK, AGL, AGPAT2, AIFM1, AIMP1,
AIP, AKT1, ALDOA, ALG1, ALG13, ALG3, ALPL, ALS2, ALX3, AMER1, AMPD1, ANG, ANO5, ANTXR2, AP1S2, AP4E1, AP4S1, APTX, AR, ARID1B, ARSB, ARX, ASAH1, ASXL1, ATL1,
ATM, ATP1A3, ATP6V0A2, ATP7A, ATP8A2, ATR, ATRX, ATXN1, ATXN2, ATXN3, B3GALNT2, B3GALT6, B3GAT3, B3GNT1, B4GALNT1, B4GALT1, B4GALT7, BAG3, BANF1, BAZ1B, BCOR, BCR, BCS1L, BICD2, BIN1,
BMP1, BMP4, BPNT2, BSCL2, BUB1, BUB1B, BUB3, C19orf12, C4A, C9orf72, CA8, CACNA1S, CANT1, CAPN3, CASR, CAV1, CAV3, CAVIN1, CCBE1, CCN2, CCN6, CCR6, CCT5, CD59, CDC6,
CDH3, CDKL5, CDKN1C, CDT1, CEP126, CEP57, CFL2, CHAT, CHKB, CHMP1A, CHMP2B, CHRNA1, CHRNB1, CHRND, CHRNE, CHRNG, CHST14, CHST3, CISD2, CLCF1, CLCN1, CLCN7, CLIC2, CLIP2, CNBP,
CNTN1, COA5, COASY, COL11A1, COL11A2, COL12A1, COL17A1, COL2A1, COL3A1, COL4A1, COL6A1, COL6A2, COL6A3, COL7A1, COLEC11, COLQ, COQ2, COQ8A, COX10, COX14, COX20, COX6B1, CPLANE1, CPT1A, CPT2,
CREBBP, CRKL, CRLF1, CRPPA, CRYAB, CSRP3, CTDP1, CTNS, CUL4B, DAG1, DARS2, DCAF8, DCTN1, DDR2, DES, DHCR24, DHODH, DLL3, DMD, DMPK, DNA2, DNAJB2, DNAJB6, DNM2, DNMT3B,
DOK7, DOLK, DPAGT1, DPM1, DPM2, DPM3, DRD5, DSG2, DST, DUX4, DYM, DYNC1H1, DYSF, EARS2, ECE1, ECEL1, EFNB1, EGR2, EHMT1, ELN, ELOVL4, EMD, EMG1, ENO3, EPG5,
ERBB3, ERCC1, ERCC2, ERCC3, ERCC4, ERCC5, ERCC6, ERLIN2, ESCO2, EXOSC3, EZH2, F10, F7, FAM111B, FAM20C, FASTKD2, FAT4, FBN1, FBN2, FBXL4, FERMT1, FGD1, FGD4, FGFR2, FGFR3,
FHL1, FHL2, FIG4, FKBP10, FKBP14, FKRP, FKTN, FLNA, FLNC, FLVCR1, FLVCR2, FOS, FOXRED1, FRG1, FTO, FUCA1, FUS, FUZ, G6PC1, GAA, GABRD, GAD1, GAN, GARS1, GATA1,
GATA3, GATAD1, GBA1, GBE1, GCK, GCLC, GDAP1, GDF5, GFER, GFPT1, GHR, GJA1, GJB1, GJB2, GK, GLB1, GLE1, GLI3, GLUL, GMPPB, GNA11, GNAS, GNE, GNPAT, GNPTAB,
GNS, GPC3, GPC4, GSC, GTF2H5, GTF2I, GTF2IRD1, GUSB, GYS1, H19, HACD1, HADHA, HADHB, HBA1, HBA2, HDAC8, HES7, HEXB, HLA-B, HLA-DRB1, HMGA2, HNRNPDL, HOXD13, HRAS, HSD17B4,
HSPB1, HSPB3, HSPB8, HSPD1, HSPG2, HYCC1, IBA57, IDS, IDUA, IGHMBP2, IKBKG, IL10, IL12RB2, IL23R, INF2, INPP5E, INS, INSR, IRF5, ISCU, ITCH, ITGA6, ITGA7, ITGB4, KAT6B,
KBTBD13, KCNAB2, KCNJ11, KCNQ1OT1, KDM5C, KIAA0319L, KIF1A, KIF1B, KIF1C, KIF5C, KLHL41, KRT1, L1CAM, LAMA2, LAMA3, LAMA4, LAMB3, LAMC2, LAMP2, LARGE1, LBR, LDB3, LDHA, LEMD3, LFNG,
LIAS, LIFR, LIMK1, LITAF, LMBR1, LMNA, LMNB2, LMX1B, LPIN1, LPIN2, LRSAM1, MAFB, MAGEL2, MAMLD1, MAN2B1, MAPK1, MATR3, MBTPS2, MCCC2, MECP2, MED12, MED25, MEFV, MEGF10, MEGF8,
MESP2, MFN2, MGME1, MLH1, MMP2, MPZ, MRE11, MSH2, MSH6, MSTN, MT-ATP8, MT-CO1, MT-CO2, MT-CO3, MT-ND1, MT-ND4, MT-ND5, MT-ND6, MT-TF, MT-TH, MT-TK, MT-TL1, MT-TP, MT-TQ, MT-TS1,
MT-TS2, MT-TW, MTAP, MTM1, MTMR2, MTRFR, MUSK, MYBPC1, MYBPC3, MYF6, MYH14, MYH2, MYH3, MYH6, MYH7, MYH8, MYL2, MYOT, MYPN, NAA10, NAGA, NALCN, NBN, NDE1, NDN,
NDRG1, NDUFA1, NDUFA11, NDUFAF1, NDUFAF2, NDUFAF3, NDUFAF4, NDUFAF5, NDUFB3, NDUFB9, NDUFS1, NDUFS2, NDUFS3, NDUFS4, NDUFS6, NDUFV1, NDUFV2, NEB, NEFL, NEU1, NEXN, NIPBL, NLRP3, NOD2, NOG,
NR0B1, NR4A2, NSD1, NSDHL, NSUN2, NT5C2, NUBPL, OCRL, OGDH, OPA1, ORAI1, ORC1, ORC4, ORC6, PABPN1, PANK2, PAX3, PAX8, PCNA, PDE11A, PDE8B, PET100, PEX1, PEX10, PEX11B,
PEX12, PEX13, PEX14, PEX16, PEX19, PEX2, PEX26, PEX3, PEX5, PEX6, PEX7, PFKM, PFN1, PGAM2, PGK1, PGM1, PHF6, PHGDH, PHKA1, PHYH, PIEZO2, PIGA, PIGL, PIK3R2, PIP5K1C,
PITX1, PLEC, PLEKHG5, PLIN1, PLN, PLOD2, PLOD3, PLP1, PMM2, PMP22, PMS2, PNKP, PNPLA2, PNPLA6, PNPT1, POLD1, POLG, POMGNT1, POMGNT2, POMK, POMT1, POMT2, POR, PORCN, POU1F1,
PPT1, PQBP1, PRDM16, PRG4, PRKAR1A, PRPS1, PRX, PSAT1, PSEN1, PSEN2, PSMB8, PSTPIP1, PTDSS1, PTEN, PTH1R, PUS1, PYCR1, PYGM, RAB18, RAB23, RAB3GAP2, RAB7A, RAF1, RAPSN, RASA1,
RBM20, RBM28, RBM8A, REEP1, RET, RETREG1, RFC2, RMND1, RNU4ATAC, ROR2, RPS6KA3, RRM2B, RUNX2, RXYLT1, RYR1, SACS, SALL1, SALL4, SARS2, SATB2, SBF2, SCARF2, SCN4A, SCN5A, SCN9A,
SDHA, SDHAF1, SELENON, SEPSECS, SEPTIN9, SETBP1, SETX, SFXN4, SGCA, SGCB, SGCD, SGCG, SH3PXD2B, SH3TC2, SHH, SHOX, SIGMAR1, SIL1, SKI, SLC12A6, SLC16A2, SLC22A5, SLC25A19, SLC25A20, SLC25A4,
SLC26A2, SLC29A3, SLC2A10, SLC33A1, SLC35A3, SLC39A13, SLC46A1, SLC52A2, SLC52A3, SLC5A5, SLC5A7, SLC7A7, SLC9A6, SMAD3, SMAD4, SMCHD1, SMN1, SMOC1, SMS, SNIP1, SNRPN, SNX10, SOD1, SOX10, SPART,
SPEG, SPG11, SPTLC1, SRCAP, SRD5A3, STAC3, STAT4, STIM1, STING1, SUCLA2, SUCLG1, SYNE1, SYNE2, TACO1, TAFAZZIN, TARDBP, TBC1D20, TBCE, TBL2, TBX15, TBX2, TBX3, TBX4, TBX5, TCAP,
TCIRG1, TCTN3, TDP1, TFAP2A, TFG, TGFB1, TGFB3, TGFBR1, TGFBR2, TGM1, THRA, TIA1, TIMM8A, TK2, TLR4, TMEM43, TMEM70, TMPO, TNFRSF1A, TNFSF11, TNNC1, TNNI2, TNNI3, TNNT1, TNNT2,
TNNT3, TNPO3, TNXB, TP63, TPI1, TPM1, TPM2, TPM3, TRAF3IP2, TRIM2, TRIM32, TRPS1, TRPV3, TRPV4, TSEN54, TSFM, TSHB, TTC19, TTN, TTPA, TUBB3, TWNK, TXNRD2, TYMP, UBA1,
UBE3A, UPF3B, UROS, VANGL1, VAPB, VCL, VCP, VIPAS39, VLDLR, VPS13A, VPS33B, VPS53, VRK1, VTI1A, WDR81, WFS1, WNK1, WNT5A, WNT7A, WRN, XDH, XYLT1, YARS1, YARS2, ZBTB20,
ZC4H2, ZDHHC9, ZEB2, ZFYVE26, ZMPSTE24, ZNF335, ZNF592

Link: http://compbio.charite.de/hpoweb/showterm?id=HP:0011805
